# Q9NPA5 (part 1 of 5)

Organism: Homo sapiens
Source: GTRD 20.06
Method: at least one ChIP-seq meta-cluster of the factor in the promoter, -1000 to +100 bp from the transcription start site

Bound genes (16710):
TSR2 DYNC2I1 MIR6068 PNMA2 LPP-AS2 SH3BP2 RABEPK CUL7 FBXW9 MAP2K6 CRTAP OXSM TCEAL1 LRP5L NR5A2 ALKBH3 GET1 HDC FGR DAPK1 MMP24OS PLEKHM3 POLR3E SYDE1 KBTBD7
DNAJB4 FOXM1 TAMALIN FAM131B-AS2 ADSS2 ENSG00000276206 SGPP2 DHODH GOLT1B CBLB ANKRD11 ZNF16 PLSCR4 PTP4A1 ELK3 ENSG00000249599 PPP2R5A AATF ZFTRAF1 PPIL4 FARSA ROBO1 NDUFA5 DET1 CPB2-AS1
ICAM4-AS1 SMAGP AL117335.1 SNORA74 RNF212B QRSL1 RHOH KLF6 SECISBP2 XKRX ZNF343 RNF141 AC007834.1 UBE2L5 TRIM41 SCNN1G RNF125 ISG15 RPL23AP5 CHMP2B AL162412.1 NSUN6 ZNF684 ENSG00000233509 TP53TG1
MMADHC CPOX DDAH1 BCL6B CFAP410 ANP32B SH3BP1 USP3 KCNJ2 CD248 PDK3 N4BP2L2 CCDC137 ENSG00000237352 RBM26 NOXA1 GTF3C1 LSP1 FGFR2 PQBP1 MED20 AJUBA NMT2 ENSG00000250629 KYAT1
ANGPTL1 PIKFYVE ZSCAN32 TP53I11 CARS2 AC068768.1 AC063962.1 CCNT1 AP005264.1 ADAMTSL5 GOLGA7B-DT MERTK SSR3 SRSF6 MUC1 LINC01931 GAA GATA3-AS1 ENSG00000234350 FAM184A ACP6 WNT10B NPR3 SEMA7A PCCB
NRF1 PPM1J CHST7 MIR124-1HG TIFA ENSG00000251405 C2orf92 MTHFSD ENSG00000259863 RAD21-AS1 FES ANAPC15 ENSG00000258740 MT-TT LITAF NXPH4 PFKM ZNF341 NOA1 TAF2 SLC12A2-DT DBP FOXRED2 NME6 ARHGEF40
CDK13 ITPA CSNK1E MT-ND4L MTPAP CDKN1C ITGB8 ZNF570 TGFB1I1 EIF1AY LINC01852 LOC100507053 TRAV13-1 ENSG00000260031 SLC2A9-AS1 MYO7B DMRTA2 ACBD4 ERCC8 ADAMTS19 PIGO AC074032.1 ZNF829 ENSG00000238279 HNRNPDL
NTAN1 PPP1R14A KRT10-AS1 RAB11A PDP1 TRPM7 TEDC1 RPP38-DT POLR3C CHST10 ABTB3 ARL2BP WBP4 RHBDD3 TRPM4 BAZ1B EP400 CHN1 KRT15 C5orf24 ENSG00000272172 NUP88 PITX1 AC008608.2 LNCATV
EIF2S3 SLC9A7 THAP4 AC092119.3 STIM1 GNPTAB COMMD10 SLC2A8 CHI3L2 BARD1 EFNB1 AC087164.1 ULK4 PNISR MACC1 ENSG00000273189 SGPP1 DPH6-DT RHPN1 RAB1B PLEKHA8P1 MCC VANGL1 ENSG00000274864 PELP1-DT
LOC105370921 MIR6853 LINC02642 CDC40 DCUN1D3 MIR6790 OLFML3 LYPD6B PSMA4 ENSG00000255992 PDE4DIP MGC12916 BTG2-DT MAP3K11 FTO TASOR2 ENSG00000220377 CDH13-AS2 TEP1 EMB DYNLL1 HIF1AN USP35 AKT2 CCT6B
ENSG00000261054 LTV1 NLRP4 CXXC5 GABARAPL1 UBE2M MIDEAS-AS1 AC109322.1 SYT4 HOXA1 RNU6-85P MRPL11 AC138466.1 TXNDC5 ARL6IP4 ENSG00000279368 ZNF354B DDX42 PXK GPRC5C ZNF550 CPT2 PKHD1 LOC101929536 ABHD10
ITM2B ENSG00000229766 CEP95 ENSG00000256343 NCOA7 HLX ZSCAN5A ENSG00000204055 CCR5 SLC37A2 MIR4787 PARL PFDN5 UBE3D TRUB1 SURF2 ENSG00000260572 FANCL SRRM5 PLS1 RBMX2 LOC105375743 AGO3 C1QL2 MALSU1
ENSG00000254992 ELMOD2 CSPP1 NAA38 TMOD2 ENSG00000278773 LINC01562 MRPL10 NID1 SEC61A1 MISP3 C11orf71 ENSG00000273784 GID8 PNPLA6 MAPT-IT1 DNAJC16 AK4 BROX ENSG00000267751 SIX2 RABGAP1L CADM1 AC093281.1 MEGF11
COPS9 LTAP1 TIGD5 KIF3A ADIPOR2 MECR GEMIN4 ATXN7L3B ENSG00000261220 CDK5R1 TRAM1 RNASEK PSMC3IP ENSG00000181222 ENSG00000249494 BZW1 KIAA1217 NTN4 P4HA3 LOC102723834 HOXB7 KSR2 EMG1 ZNF26 SCUBE1
UBQLN1-AS1 H2AZ1 SNORD95 PHLDA3 CGB7 GANAB ZNF544 FAM228B LGALS1 BPNT1 MYB RNF31 GPR137C LOC105371574 PIH1D1 FEV PTPA ADAM15 TULP4 ENSG00000269054 ENSG00000251586 ZMYND11 SLC25A24 PDS5A CAMKK1
OGFOD3 ITGAV WRN EXD3 DHX8 IRX4 WWTR1 TMEM274P HLA-DPB1 AC106028.2 HMMR PBX1 SMC3 ZKSCAN5 NOLC1 CCDC85C AL139424.1 LRRK2 WASHC2FP ENSG00000224157 PPP1CA UBR5 AC242842.1 PIN1 SLC25A5-AS1
AGO1 LOC107986768 RPL4 EPN1 MTMR9 CCDC85B AC147067.1 SF3A2 TIMP1 DNAAF3-AS1 DNALI1 TM9SF2 TSNAX MAP4K3-DT VLDLR-AS1 TTC17 AC103591.3 ENSG00000279799 TRNT1 GLIPR1L2 RN7SL79P MTCL2 TMEM132A DGKG CDH23
ZNF527 PSMA7 BEST3 AL356441.1 POU2F2 PCNX4 ENSG00000258101 ZBED8 NAA40 NUCB1 MRPL35 SRPRB H6PD TRIM15 CST3 VN1R48P SERPINI1 WDR6 ACVR2B ENSG00000262445 MTM1 AC005972.3 GARRE1 ENSG00000241529 AC026691.1
CDK5RAP3 HTRA1 ENSG00000235035 ERMARD KRTAP2-5P C5orf47 AC009309.1 NAXD-AS1 LOC100420423 SPAG4 METAP1 TUBA3FP ENSG00000228327 GPR4 MIR769 ID2-AS1 ZSWIM9 BRD10 NOP14 RABGAP1L-DT CHPF ACTR1B ENSG00000271200 ENSG00000259003 MTFR2
MANEAL ADCY9 GGA3 CDK12 PRKCQ ASXL2 SUZ12 CCNC UBXN6 SIRPA NAPSA NOPCHAP1 CAPN12 PAQR3 CDS2 HMGN1 PANK1 MROH1 OPA3 PSMD14-DT BMPR1A CAPN3 MYZAP CSTF3-DT ADAMTS10
BCL7B IL7R NPC1 DUS1L AC001226.1 GPC1-AS1 METTL3 AL158817.1 RIPK2 CENPS AC006441.1 PIP4P1 ARL3 C6orf141 ENSG00000280916 VCPKMT RPS25 RPL31 NRG1-IT1 RPS5P5 AC005154.4 NUDCD2 LMX1B-DT DHX9 NR2C2AP
AC104393.1 CTNNBL1 RXFP4 RRP1 CALR ADD3 SLC25A6 PPAT TMSB15A USP53 SEMA3C MFSD11 ENSG00000261487 ENSG00000256966 DHTKD1 PAPSS1 CSNK2A1 LOC122526780 OTUD4 LDHA SNHG17 PPRC1 ZNF564 AC008840.1 AC008115.1
MYO3B CHN2 BAX RPL7AP83 RUSC2 ENSG00000249293 CHD8 UPF3A PFKL CPNE6 ANKIB1 AHCYL1 SEPTIN10 AC012150.1 SYNPO ENTPD7 ENSG00000259239 CACNG2 ANKHD1 CYP8B1 DQX1 ENSG00000243766 FANK1 ZNRF2 ENSG00000215447
FBXO6 RAD21 ANKRD27 TMX3 FOXC2 CATSPERD PIM1 AL020997.2 SMPDL3A FFAR3 TMEM50B ARL6 PCYT2 RNF40 CHURC1 CDHR3 PRCD GPR141 CNOT9 PSMF1 ATP13A1 ENSG00000271855 RPL14 CTPS2 EMC4
NMB CHKB-DT PCDHGA11 TET3 STX18-AS1 ELOA-AS1 APEH DERL2 GAD1 MRPL20-AS1 CEP112 MPC1 ARID4B ATP6V0A1 BNIP1 PTDSS2 UBE2D2 UFL1 CCPG1 LAMP5 AL445685.1 AC005379.1 FRMD4B WDR31 BAMBI
RAB4A ENSG00000277922 RASSF3-AS1 DUSP19 B3GNT6 CCDC191 MTFMT PNKP KIDINS220 AL596094.1 NDUFA10 RPUSD3 CFLAR ENSG00000225978 HR FAM169BP ZDHHC8 AP4B1 USP27X-DT MAGOHB KIF17 AKT1S1 ENSG00000267395 PSME2 ZNF667
TBC1D9 C1QTNF6 C5orf34 COA5 ZNF568 PFKFB4 DNM3 AC009097.4 RASAL2 TRAPPC6B RPL13P5 ENSG00000277602 ENSG00000255330 CEP120 SLC20A1 CWC22 SYT5 PAX8-AS1 VHL CCDC14 LRRFIP1 TYMS QRFPR C19orf73 ZNF236-DT
ENSG00000271099 ANKRD20A8P TAGLN2 CFAP20DC ZBED3 SNX31 DNAJB14 MPPED2 TBC1D12 SLC22A31 PPP4R3B ARRB2 SEL1L3 OLIG1 COMTD1 HSPA5 AL353803.4 ENSG00000279066 PELO-AS1 TAF15 RDM1 SPATA2 H3C7 SPAG5 SLC25A31
YEATS4 BMP2K BLM RIOX2 C1RL-AS1 ENSG00000282996 RP2 ARMH1 ABCA2 COQ5 CASTOR3P AP005137.2 LARP4B ZNF845 LMAN2 RC3H2 ENSG00000214347 G2E3 H2AC7 PLD3 AC007922.1 LOC101927609 SRSF3 NR4A1 SRGAP2C
PPFIBP2 VPS53 METTL2B ERP44 ECHDC2 ACAD9 LINC00896 NEDD8-MDP1 SARS1 VPS13D PNPT1 HGSNAT RPN1 ZNF429 VAX2 ARVCF RNVU1-14 HLA-DPA1 DDX11-AS1 SPECC1 GPATCH2 MFF TADA3 GSKIP HAS2-AS1
CLIC4 TRRAP ZMYND15 ARGLU1 H2AC8 HPS4 RETREG3 LYAR VIRMA-DT STARD8 AMIGO2 MELTF CLYBL SEC23A-AS1 SLC25A17 FBXL20 MIR3650 CCDC24 AL023284.4 AGO2 RSPH14 RPS6KA4 NUP188 LILRA2 PRIMPOL
ENSG00000260498 PER3 MITF EVI5L ENSG00000260624 KLHL24 PVALEF ENSG00000215452 DMTN SLC25A3 CUEDC2 PGM5P2 CABLES2 ENSG00000267322 FXN TERF2 AL606491.1 RILP MRPS35 ZKSCAN8 EFHD2 MARS1 TRIP10 ERCC1 PTGR1
RHBDD1 ENSG00000273988 AC136475.5 BHLHE40 LOC124904154 ENSG00000165121 AHCTF1 AFG2B ENSG00000261886 ZBTB20 SYT3 AC107373.2 ZNF385D-AS2 NANOS3 ENSG00000274114 HNRNPM ST6GALNAC2 SLC35H1 NOC4L MPND ENSG00000279340 SRSF2 R3HDM2 DCP1A MIR5194
SPX ZNF446 ENSG00000204011 PAFAH1B3 PCBP1 RP9 TEAD1 ENSG00000273084 TMEM134 PTENP1-AS ENSG00000258446 DISP1 IL13RA1 ARMC8 RAD1 ENSG00000267676 LMBR1L TOMM5 FNIP2 DDX19A-DT RN7SL160P MRPS34 PPP1R13B LINC02846 RAB4A-AS1
STK11IP PCDH9 CCR10 GAN LOC100505942 TCIRG1 MATCAP1 CACHD1 GRPEL2 HOXB4 LOC101927608 AC007601.2 NUDT10 AC110285.2 MFSD2B DLAT PIGR ENSG00000267512 PDPK1 TMC6 CALML4 LINC01116 ACACA ABRAXAS2 PERP
ENSG00000229862 PACS2 PSD4 RGP1 AP001180.2 DYM SLC35E3 FBXO34 DNAAF4 ASB7 SRRD MRPS10 MRPS16 ABT1 ITPKB-IT1 COA8 TOR1AIP2 NCF2 GTPBP1 EXOSC1 SULF2 ENSG00000273623 ALG10B AC004754.1 MARCHF6-DT
ENSG00000226668 CEP164 OTUD6B-AS1 MIR320A TNNC2 C2orf42 AGAP1 DVL3 DST SMURF2 STAM-DT ENSG00000257252 BORCS6 MMUT ACOT13 SLC61A1 COL4A6 LRTM1 POLA1 PAFAH1B2 BMF PALB2 CFAP298-TCP10L DBNDD1 ENSG00000267764
FAAH EPHB2 BZW1-AS1 S100PBP ARHGEF4-AS1 INO80D HARS2 FAM114A2 TWNK ENSG00000213060 TMEM94 GRIN2A MT-TW PDX1 XRCC6 MYO15B SNHG1 LINC01273 PDE4C ZDHHC1 SLC16A3 PNMA8B ENSG00000281808 REL-DT NHSL2
KDM5D FST DLG3 PDE8A BAG5 PODXL ZNF274 SLC71A3P SKP2 GABARAPL3 PEPD FAM131B ACD RNA5SP362 ZNRF3-AS1 AC009961.1 NAB2 PDE3B ARIH1 NFATC2 SIGIRR ATL2 FANCI AP001267.2 FBXO41
DFFA NOP2 LRPPRC AC079336.1 METTL1 MMS22L MYH9-DT PRPF31 FLT4 ATG3 AC091979.2 ZNF217 ENSG00000260148 SIGLEC17P ENSG00000279979 AL132857.1 POC1A BAZ2B-AS1 OTX1 SELENOI PPP1R16B SPIDR ANKRD36C VPS29 CES5A
HRH1 ENSG00000219391 UBE2V1 PGBD4 AL596087.3 RNASEK-C17orf49 ENSG00000231770 ZFHX2 BTK MTNAP1 LYPLA2 SPATA20 SNCAIP-AS3 HIP1 HMGCR TRIM36 CDKL1 ENSG00000236021 PDAP1 SEMA6A ENSG00000261242 SIGMAR1 CLSPN RN7SL2 CXCL6
SLC38A12 AC010335.1 NCOA4 PREPL RRN3 MT-TV BORCS5 MCF2L2P1 AL031123.2 UHMK1 ENSG00000278934 ENSG00000229723 OXGR1 EMG1-1 PCNX3 TMEM9 IGF2BP1 LNCOC1 ATP8B5P UBE2D1 HMGB3P22 TMEM95 IFI27L2 GNA15-DT CSE1L-DT
H2BC15 BUD23 IGF1R ENSG00000254450 ENSG00000214826 CLK2 ENSG00000231566 FALEC AF129075.2 ANKRD53 POLI SUPT6H LINC03100 RNU5E-6P PCDHB11 CPSF1 ENSG00000203546 WDR4 PPEF1 PSAT1 HEXIM2 UBA52 DPEP2 CDK1 LOC124904544
NBEA DNAH7 ENSG00000227110 KCNA2 AC124067.1 WRNIP1 UBAC2 LINC01149 ENSG00000197943 AC024451.4 JCHAIN NAGLU ENSG00000247373 LPGAT1 EIF4E1B LCN8 ENSG00000232445 ZFAS1 RHCE AC051619.6 SIGLEC15 CLMB CRYGN ABTB1 MED14
RAB4B DIP2C AC073314.1 USP54 AC004771.4 GTF3C3 PSMA5 RPS11 LINC02569 GLI3 NPAS3 HECW1 EPG5 ENSG00000226212 SLC35E2B GDPD5 SERPINA3 SPATA33 TMEM198 EPB41L4A-DT JHY MYBPH SMIM13 ENSG00000223768 TEF
MRPS18A CYSTM1 SUN2 ACBD7 TMEM108 OR1X5P THBS4 TLCD4-RWDD3 SFR1 HSD17B1-AS1 RCAN1 NDUFB2 MCF2L2 OR2I1 ENSG00000213946 MAST2 TMEM154 ASF1A GLYATL2 TAX1BP3 TXNDC16 CYREN TSPAN9-IT1 GRK3 PCOLCE
RNU6ATAC32P PDCD6 GPR137 CRIM1-DT DENND6A-DT AC005224.1 MIR6737 CDPF1 LOC112268270 STARD10 ENSG00000272410 PLXNC1-AS1 UBE2L6 MAL2 ENSG00000212127 MAPK1IP1L EZR-AS1 LINC01449 RNU5A-8P ZMYND19 C9orf163 GEN1 ENSG00000280211 F2RL2 FBXO38
RPL27AP8 TANC2 UBE2H TRIM55 TNS2-AS1 H1-0 CARD10 ENDOV ENSG00000241456 WFDC21P GLMN AL442067.1 PRDM1 ENSG00000283635 LHB KANSL3 TSC22D3 GAS5 SLC44A3 EXO1 DCTN4 ZNF606 RAP2C-AS1 ENSG00000246263 PPP1R11
ZNF79 XPO1 ADA NUDT21 C1orf74 NFU1 SEZ6 FOXG1 PTPN22 TMEM130 FAS CREB3 FANCE LINC01353 ENSG00000246323 FMC1 FBXO28 EFHD1 RBM12B RAD51 SLC22A15 ENSG00000274605 UGDH PI4KB AFF3
DPYSL3 PHYKPL UQCR11 SLC3A2 LRRC8C ENSG00000227775 TXNDC9 MAP1LC3B2 SOCS3-DT ENSG00000254553 POLR2B GATA6 DISC1 ZNF451 ENSG00000265469 LINC02028 TMEM221 HK2 DRD3 ENSG00000255807 RPS27 GDF6 ENSG00000274835 CCNG1 LOC124905119
ENSG00000225720 U2AF1 LSS PHC1 USP36 CTNNA3 AL022313.2 LOC124900372 RN7SL727P ENSG00000279988 NCBP2L PROX1-AS1 HILPDA RORA-AS1 CASZ1 BUB3 PNPLA4 ENSG00000279220 ENSG00000228288 ENSG00000272741 LPGAT1-AS1 NFATC2IP SVOP CD2BP2 DTWD1
PPP1CB SOWAHB ENSG00000245330 STAG3L4 THAP7 REEP2 ZNF212 MED13 SNRNP27 AC005342.1 COX10 PARP9 TMEM144 MOSMO CUL1 ENSG00000268790 HADH LOC100129923 RPL10 AC008738.2 OGT HYAL2 PET100 TBC1D2 CASP8AP2
C7orf25 SUCLA2-AS1 SAP30BP DDX25 ENSG00000253382 CCNF AKTIP SARS2 TSC22D1 KIAA0930 FLJ38576 HSBP1 ENSG00000230992 MAP1LC3B MCPH1 PRKRA ENSG00000224916 ENSG00000257379 DDIT4 AFAP1L2 AL353150.1 DCPS LSM4 FHIP1A FCHSD2
RNU6-1213P UCK2 DRC7 OGFR NABP2 ENSG00000230955 ENSG00000273432 ENSG00000272524 ANAPC2 SP140 AF213884.3 GLYATL1 CISD3 C4orf33 HEXD ERP29 TFG SEPTIN7P13 ENSG00000253549 ENSG00000257953 RCC1 AC093677.2 TMEM14C OSBP2 MAP3K2
NAA15 TIMM10 ITGA3 KDM5B ZNF653 OGFOD2 KRTAP5-AS1 MYH14 FTCDNL1 WIPF3 LBH ENSG00000230258 UTP15 HLA-V MRPL44 RLIG1 ENSG00000230500 PTPDC1 AC211433.2 MFGE8 TRIO AL357078.1 ZNF652 WDR45B ENSG00000236677
ENSG00000269921 MUC3A ZNF467 ABRACL SLC9A7P1 LRRIQ3 SMAD3 RNF213-AS1 SFRP1 ENSG00000259229 GNRHR2 KCNIP3 TMBIM6 ENSG00000258655 OSGEPL1-AS1 LMF1 STXBP5L ENSG00000230415 VEZF1 CEP83 FNBP1 KLHL28 TGILR WDR83OS SEC24A
NEIL3 MAP1B RNA5SP367 AC004895.1 ADGRL1 USPL1 RAB7B CHTF8 ZSWIM5 AARSD1 ASB16-AS1 FAM161A CCDC174 GSPT1 NSUN2 TRAPPC6A NLRX1 ESCO2 LINC02614 CERT1 PHF3 MBNL1 SERPINB6 IER3IP1 NBR1
GPATCH3 GPR87 FBXO11 HECTD4 OLFM1 TSPAN10 FZD4 TPM3 H2AC12 VMA22 LRP1 TAF1A AC009812.1 RAB11FIP5 ENSG00000239552 WDR82 CDH15 ALKBH1 AC109464.2 TPM4 B4GALNT3 AC112236.2 BCRP4 ENSG00000272869 TNIP3
ZNF600 LOC729732 ENSG00000253695 ZFP90 RGS9 ST3GAL1 ENSG00000253981 CEP192 FOXO1 SOBP PRPF18 TPST2 CAPN10-DT PHYHD1 ENSG00000251396 PRDM5 NCBP2 ENSG00000203761 HLA-E SMAD6 FZD3 SMIM10L1 LINC01511 TMEM101 ATP2B1
TUBB4B ASCC2 AL049796.1 SUPT20H MRPL13 ACTG1 SMG1P1 ARID3C CSTF2T CCDC97 ENSG00000272647 KDELR2 C2CD2L DLX1 LINC01549 AC254633.1 ALPK2 ANKRD19P RBCK1 GXYLT2 ENSG00000277427 IFNLR1 RPS6KA5 MYO1A ENSG00000163602
ENSG00000277694 MICU3 ITPRID2 ENSG00000265257 DPCD ENSG00000278963 LTC4S PRAME ZNF277 AC004839.2 STMN3 MAN2A2 AC008268.1 AC108002.1 RNU2-17P PDXK SLC25A25 ACTRT3 ENSG00000223935 ENSG00000283208 UQCRC2 MRPS11 ARL10 STAMBPL1 MTIF3
ITGB3BP LRRC37A5P ENSG00000214439 REEP6 LITATS1 RECQL5 LPP ADRA1A ETS2 ATAD5 THAP6 ZFP69 ATRAID SUGP2 TTC27 MTERF4 KIAA1328 ASS1 PMEPA1 SNORD3J ENSG00000226239 CFAP68 REXO2 ZNF561-AS1 WDR11
ZNF714 PRKACB AP3M2 GNG13 GPX4 NR2F6 TMEM167A NUDT4 CNIH4 INKA1 PFDN2 ADAMTSL4 SPMIP10 HES1 ZNF436 SIPA1 RASSF7 C12orf76 ENSG00000158747 SIDT2 ENSG00000258982 BTBD6 ENSG00000227632 MYCBP2-AS1 SNORA71E
ZNF782 EPN3 MON2 COMT RNF157-AS1 CGAS GAS2L3 PPIF SLC50A1 TSPAN9 C2orf68 ENOX1 RNF25 MAF GPR162 SETX Z83839.2 CCAR1 SMPD3 CHRM1-AS1 H2BC14 ILK TACC1 RNF115 AQP4
BFAR RMND5B CT62 SCP2 COP1 FBXW4 TOP1MT SLC41A3 ENSG00000226644 DDX59 MGAT2 DPP3 STIM2-AS1 B3GALT4 C1orf21-DT MARVELD2 MORN5 FKBP7 DIAPH1-AS1 AP1S2 ENSG00000259348 ENSG00000268614 FCF1 ENSG00000233170 ZDHHC16
AL662844.4 RBFOX3 RGL1 AL645941.1 ENSG00000240875 AP5M1 ASTILCS HNRNPH2 ENSG00000248884 UBA6 ADNP-AS1 DZIP3 CSNK1D ILRUN MIR1289-1 ACSF3 POLM CHMP3 GGT1 Z99774.1 AC005519.1 RND1 RARS1 ENSG00000250061 ZNF436-AS1
RAD54L NOL4 HEMK2 ENSG00000257135 GPR27 ENSG00000276991 AC044849.1 LENG9 PTGES3L E2F3 ZNF362 MARCHF3 DNAJB11 ENSG00000248587 FNDC1 ENSG00000205312 LINC02643 LIMK1 TICRR MIR5587 NIM1K B4GALT7 TYSND1 AP1AR RAB28
HERPUD2-AS1 SDAD1 AC120498.9 CCDC169 NOXO1 LINC00933 DGCR8 HECA DENND1B PAXBP1 CLU AL355001.2 CENPV CCZ1P1 ENSG00000224372 DGCR6L TXNDC12 MED1 GSTT4 ELAVL3 ABL1 NKX3-1 DPH3 INPP4B TGFBR3L
AIF1L TCEAL8P1 KIF22 ENSG00000226054 PTK2 SMIM19 UBE2N SRP68 MIR3665 PGCKA1 SCARNA17 NEURL1B GALC ITPRIP BET1 TCF7L1 ACLY PGAM1P5 HAPSTR1 MBD3 LINC01322 TMEM150C TMED7 DIS3 PPP1R14C
FTH1 FCGR2A RAD9B BAIAP3 RNU11 ARL4D ENSG00000264772 C2CD4B SLC27A1 PDE4D-AS1 PGGHG SIGLEC10 SDHAP2 COMMD4 RWDD2A SYT17 SHMT2 ETV5 MRM3 LIPT2-AS1 CERCAM MDC1 KLHL32 ENSG00000159216 KRT18P12
PPIL2 ARL2 FOXP1 GFM2 NDUFB7 HAGH FRAS1 PANK1-AS1 PPP2R2C ENSG00000279067 NFE4 MED25 ZNF219 MAN1C1 ADAP2 ATP5MC2 RESF1 TBC1D2B ADPRM DYNLT1 IL17D TMEM18 ENSG00000260233 CLEC4OP DGKZ
KPNA3 ENSG00000254635 CCDC117 ENSG00000279641 FAM107B AC008125.1 CDKL5 ENSG00000226912 TIA1 ARHGAP33 LRRC10B MSRB3 NMRAL1 DTWD2 ARPIN-AP3S2 NSD1 ENSG00000225850 SPECC1L THSD7A TFPI2 CENPH SUPT5H STX2 ELOVL4 APOBEC3B
DISP2 TATDN2 ST3GAL4 CRHR1 HCAR2 SLC28A3-AS1 ENSG00000262660 RUNDC3B TEN1 AL160408.3 DNAJC22 ARL8B ENTPD1-AS1 SNORD1B ENSG00000227540 ENSG00000260479 WARS1 ELP4 CC2D2B PNRC1-DT RPL37A KLF14 AAGAB AC004471.1 STARD3NL
ZBTB8A FGF2 SHB RBX1 DHFR ENSG00000272994 PAOX ENSG00000226856 GPR183 SNHG25 BECN1 NKX6-1 TOR4A ATP6V1E2 ACAT2 PPP3CB ENSG00000280303 LINC01775 LOC101928565 VPS11 ADAMTS6 IFNAR1 GGA2 SFPQ ARHGEF4
MT-TL1 ATP5PO ENSG00000249773 RPS16 PRSS12 ARID3B TM4SF19 BMP2K-DT NEDD4L DUSP7 ZNF8-DT NEK2 MIR3153 ENSG00000280229 SPATA31G1 RCAN2-DT TNK2 JMY ZFP36L2 CTTNBP2 SPIRE1 BLOC1S5-TXNDC5 SGMS1 ENSG00000256164 HOXB8
FASTKD2 HSPA4 BAHCC1 ENSG00000273015 RAMACL LINC02851 ATXN7L3-AS1 TGM5 ENSG00000184414 EXD1 MNAT1 LOC105274304 ELOB YTHDF3 RPL7L1 SNORD12B ENSG00000269352 PUF60 WNT4 DHRS4L2 TBCD ZC3H12D KHDC4 CCL28 CEMIP2
ENSG00000224441 RIT1 AC010336.1 TNNI3 EFNA2 LAMTOR1 FOXN2 PAQR9-AS1 DEPDC4 PIGL ENSG00000253834 PHF5A TAF9 NRXN3 SYN1 MDM2 SMG1P3 RNU5E-4P LINC00574 RDH14 MIR1915 NIP7 LOC107984948 ZNF296 ENSG00000279691
KLKP1 NIPAL4 PDHB MIEF2 ABCB1 PPP6R2 AC135012.2 FOXF1 MRPL34 MRPL28 ENSG00000261459 GNAL ENSG00000238178 CAPN9-AS1 ENSG00000267144 TTPA CREB3L1 SQLE OCEL1 OVOL2 HDDC3 EEF1AKMT2 NAA35 AL512288.1 NDUFS3
ENSG00000269533 AC006026.3 TBCK PTPN23 ZNF200 GORAB-AS1 EFR3B TMEM78 CHMP4A SPATS2L ETAA1 TYMP KCNH1 PRICKLE2-AS3 ENSG00000269303 RIMOC1 EML3 LMAN1L REV3L AC096920.1 ORC3 SNHG15 ST20-MTHFS LAMA4 AC015802.4
VCF2 CNOT6L BIN1 CLDN7 CCDC150 LOC389602 FAAP24 SH2B1 RPS13 EXOSC2 NOP56 ZNF248 SIL1 IFT27 DKFZP434A062 RNH1 VNN3P ZNF420 COL12A1 ENSG00000220804 CTU2 AC243571.2 AC011445.2 LINC01003 AL162258.2
SP4 PICART1 TRAF3 RNF126 CILK1 PAFAH2 NPHS1 ATIC LNPEP HOTAIRM1 AK2 POLG ENSG00000235501 ITGB2-AS1 BRF1 PCTP KRT20 ELMO2 FNBP4 MAT2B GIMAP1 HERPUD2 APOBEC3G EEF1D ARHGAP10
NUP50 NHLRC4 TNFRSF10C LAPTM4B HNRNPK CHST8 AK9 TDH-AS1 LOC100996437 TMLHE AL161729.1 FGFR1 LOC124900193 CES1 TRIP11 ETV6 COPA USP21 ITGA6 SETBP1 ARMCX5-GPRASP2 NUSAP1 TNFAIP3 PER2 PBRM1
CH25H CEBPD AL358472.4 IRF2-DT LOC101929488 ENSG00000273724 PIH1D2 MIR17HG MICAL1 NEK5 DYNLT4 INTS2 DYNC1I1 GPHA2 ENSG00000223791 PTPMT1 E2F4 ENSG00000279631 EPB41L4A PITX1-AS1 DDIT3 IKBKG RNF121 NCK2 AL139412.1
PLAAT3 HEXIM1 FOXN3-AS1 LINC01703 APC PEX5 RTF1 TMEM165 ZNF563 SCAPER APRT SCDAL PNPLA7 ZBTB7A FAM86EP KANSL2 DHX34 HAUS5-DT GTF2I TMEM184C NDFIP2-AS1 RCBTB1 CLPP LOC124906712 ENSG00000225446
NCLN CERKL LOC124903956 DCUN1D4 YIPF5 ENSG00000233871 UBE2C AC007493.2 MIS18BP1 ZNF18 THSD4-AS1 SBDS AC099684.3 HACD1 AC106900.1 REEP5 AL138995.1 ARIH2OS TENM3 PRKACA ARHGAP17 AC104135.1 HNRNPA1 IPMK ENSG00000267416
VAV3 EEA1 PDZD4 ENSG00000271040 SLC51A PRKRIP1 PDCD5 SMARCC1 CDK11B ENSG00000269646 MAP1A SLC30A6-DT TMEM160 INTS5 APP-DT C12orf75 H1-10 ENSG00000278883 SLC4A7 DNTTIP1 ABCA11P BEND7 LOC107985101 TMEM98 ENSG00000237265
MTUS1-DT AC005324.5 ENSG00000260285 GRIP1 MIS12 KIF23-AS1 DUSP8 CYB5R4 ANO10 AF131216.4 EFNA4-EFNA3 EMC7 LLGL2 ENSG00000276530 CCDC59 WARS2 C10orf95 INTS10 COPS6 FKTN ENSG00000258704 AC005746.2 RHOBTB2 AL121761.1 C2orf69
MAPK8IP1 EIF3F AC008641.1 SMAD4 ENO1-AS1 MYO9A WDHD1 PLEK PWWP2A ENSG00000272192 POLR1B LCMT1 ACAP3 RPL35A MPLKIP MTRES1P1 KIF3C ENSG00000249189 WDR90 HSPB9 ENSG00000223508 PPA1 AC009509.4 RRAGD TBC1D22B
ENSG00000261831 MIR762HG TDG ZMAT2 LOC101927687 CNOT2 ARHGAP11A PDXDC1 NDUFA3 TFIP11 AC064807.3 ZNF775 MED6 ZNF174 AAMP CENPN SPATA7 MT-CO2 UBXN11 AAK1 MIGA2 TNPO2 SELENOF OLMALINC TOP1
SMIM14 CLNS1A AC091153.4 AC093010.2 NFXL1 RAB23 AL161431.1 ENSG00000238123 ENSG00000255432 ANXA4 ENSG00000280353 GNG11 TRIOBP SUB1 TAP2 LIN28B-AS1 FAM32A BLOC1S1 LMNB1-DT SERPINH1 STX5-DT GCSH ENSG00000283143 PRKD2 WDR91
VMP1 ASNS PCSK4 YBEY SHTN1 SEC31A AP001178.1 AC098934.4 PRORP URB2 MOSPD3 HOXB2 YME1L1 ACOT11 HSD11B1 PHKB NBPF3 MST1 PKN2 GFER DDB1 KRT18P44 SUDS3 ERH ARHGDIA
RYR2 MYCL OCA2 PRDM4 COQ2 ENSG00000182257 HSPG2 DPH7 AL691432.2 XPNPEP1 CDO1 AC000123.1 UNC5C IKZF5 WDR33 RAB27A FBXW11 CHST1 RBBP8 RSAD1 ZNF808 MCOLN1 ENSG00000226886 HMCN1 ARID4A
LRCH4 HAPSTR2 DNASE1L2 CAMSAP3 STX18 RASGEF1B SCRN2 GPR155 ZNF385A ELK4 CCDST ENSG00000166272 AC017002.1 FLNA CSGALNACT2 PDSS1 MRPL17 FAM222B RNF10 FBN1-DT RRN3P1 RAB21 COPB1 YAF2 LOC105371079
ENSG00000167774 BCL10 CBX3 LHFPL4 COA4 AL365295.1 CCDC126 MIR4799 GPS2 ST3GAL2 ENSG00000253633 PUS3 PLPP1 C19orf81 GPBP1 MRI1 CDKN2A LINC01409 THAP3 ENSG00000267750 HMOX2 FCMR MIR3613 HYOU1 PLCB3
BANK1 AC022966.1 AL645608.7 IRF3 NINL LOC105376805 DCAF8 DMKN ENSG00000263063 SLC52A2 AC004870.2 MCPH1-DT ME1 SNX24 PRKAB2 PLK3 COA7 ZNF224 PLEKHG5 TOR2A SNRNP40 AIMP2 WDR43 LOC101926907 KCNK12
ENSG00000283430 PHGDH ZNRF1 MKNK1 RCBTB2 ENSG00000233225 ALPK1 UBL7-DT MIR4515 TLN2 SEC11A DLX5 AC093249.2 UBC FHIP1B MICOS13 MAPK10 AC000403.1 CPSF6 LOC100652758 PLA2G7 RTL10 CDKN2C SLC26A11 IRS4
NPTX1 ZNF687 EED CPAMD8 ZNF28 ENSG00000100101 RNU6-92P ADAM28 C20orf144 ENSG00000269961 ZNF253 PIGC ENSG00000268364 SCAND3 SAXO3 COX20 HNF1A-AS1 REEP4 KLHL21 TSG101 LPIN3 RBIS LIF-AS2 MCIDAS SKIL
PATL1 LTBR ALG11 USP39 ENSG00000274874 ZNF511 ZSCAN16-AS1 EHBP1 NOD2 ENSG00000256717 TRIM68 C8G ENSG00000255835 BCORL1 LRRC45 ENSG00000255921 MAN2B1 PTOV1-AS1 SMC5 TNRC6C-AS1 VPS13C GOLGA8A AP004609.3 ADPGK TRIM59-IFT80
AC104389.2 TSEN54 DICER1 LOC730668 CTNNB1 ARID5A VTRNA1-3 UNKL-AS1 LINC03235 ENSG00000268975 AP001160.3 AP3S1 SREK1 MIR638 TGOLN2 IL2RG CDK9 KCTD17 MAP2K4 CD82 TUBA1B PABPC1 PIK3C2A ENSG00000279039 DNM1L
RAD54B C8orf58 GPM6B ENSG00000259088 AC106739.1 LMO7-AS1 ENSG00000264300 NEUROD4 ATP5MC1 AL354824.1 IFNGR2 SPART PHF13 ENSG00000223804 TRIM35 FDXACB1 PAAF1 HTR7 FAM13B ENSG00000234571 FAM66B RNU5D-1 ALYREF KMT2B SH3BP4
LOC124904917 ZC3H3 ENSG00000267280 LEF1 LOC101928389 RHOA LOC105371083 FBXW8 TTC6 ENSG00000176933 MIR3174 ENSG00000267282 MACO1 RASD2 NSMCE3 PARP12 PRDM6-AS1 AC090559.2 SAT2 LINC03057 LOC107985532 RNA5SP18 COX19 ERCC3 SSH2
ZNF766 LOC105373496 ESRRA DOCK2 AC093702.1 PNRC2 MOV10 NRP2 SNHG20 RRAGA TMEM214 STT3B ENSG00000224321 AC009951.5 DYRK4 TMEM39A GLCE ANO6 AZGP1P2 RAB39A TSNAX-DISC1 FBXL18 MIR548X2 DONSON BNIP3L
KCNC1 UNC80 LRRC51 ABCD1 UBE2QL1 CLDN4 AJ009632.2 DDR1 DLX2-DT RIMKLA NLRC5 DDX3X TTBK1 SLC25A5 ZSWIM3 GCFC2 KCNH3 YY1 SAC3D1 ANKS1B ENSG00000256030 AC005632.3 ZCCHC14 KCTD16 NDUFV1-DT
LINC00240 MICU1 NKD2 ENSG00000256028 SLC66A3 TCEAL4 ING3 ENSG00000279791 ZEB1-AS1 RAB11FIP3 SNORA57 KLF16 HNF4A-AS1 AP2S1 ALDH9A1 ZNF649 AGFG2 TTC5 ARL14EP ZNF501 BLTP3A PRKG1-AS1 ADPRS RSPH1 LIX1
ENSG00000271538 RN7SL521P SLC10A7 RRM1 AC026770.1 KXD1 NAB1 CACNG6 KLHL36 ELOVL7 CYRIB AL358781.1 DHX30 THAP5 PRSS27 JKAMP KDM4D THSD4 LOXHD1 ENSG00000279198 CD59 GRK6 RPUSD2 AL355490.2 DDX23
EEF1AKMT3 SLC22A11 KCTD3 CTDSP1 SLC25A39 CAMSAP2 KCNH2 POP7 ENSG00000278966 WSCD1 AC093503.1 AC064801.1 PPP3CB-AS1 NEK2-DT SYK ENSG00000249112 PBX3 COBLL1 AL512662.1 FGF13-AS1 WTIP ENSG00000277524 RFESD ENSG00000240050 BTNL12P
AP003174.1 REL SNCAIP VRK2 TMEM51-AS1 ZNF776 ATP1A1-AS1 N4BP3 SPA17 CAPZA1 SH3PXD2A ENSG00000229539 ACSL3 ZNF572 UBE2B NAPG AL672277.1 HECTD2 THAP12 RNF145 ENSG00000235911 AC012307.1 ENSG00000230091 CLTA NDUFB9
ENSG00000270788 ENSG00000271949 NKX2-2 SPNS1 AL590867.1 IKZF2 TNRC18 TMEM120A RN7SL741P CMTM4 PITPNM3 PSME3 AGA MED16 TLE4 TRIM25 DNAJA2 GUSBP1 ENSG00000236200 CPM MECP2 DUSP22 CXADR ZMYND8 IFIH1
REXO4 ENSG00000280129 C2CD3 ABITRAM ATOX1 AC006111.1 SNORD101 FOCAD TJP1 NUDCD1 AL359915.1 SLC16A13 SERPINA11 KDM1A LAGE3 ICE1 LARP7P4 HPS5 USP16 CES3 WDR24 BCKDHB FAF1-AS1 SLC35F2 ZNF528
CCL20 TGFBR1 ENSG00000226659 AC100791.2 ENSG00000239523 EXD2 AC127002.2 CWC25 PSMD6 SLC35F5 ABHD8 CHPT1 ENSG00000280571 CCDC28A-AS1 MBD3L1 MYO19 POGZ BHLHE22 ENSG00000236643 NEMP2 MTATP6P26 RBKS TMEM40 TP53 SESTD1
ENSG00000283528 KCNMA1 AL035427.1 SNORA38 ZNF140 TMBIM4 PYCARD GTF3A AC008948.1 SEC24B-AS1 ENSG00000260657 PRH1 ENSG00000224988 RNU6-433P RBMXL1 CYP4F12 ELAVL1 RNASE4 GHRHR ENSG00000253853 CIP2A EXOC8 ZNF764 TMEM141 KBTBD11
PAQR8 FLI1 YARS1 CDC14B RABIF MALT1-AS1 CDK2AP2 CALU BCLAF1 WHR1 ZDHHC24 EAF2 ST6GALNAC1 STX1B DKKL1 AMOTL2 TRPC7 CNTN4 AC051619.7 GIMAP1-GIMAP5 PHF11 FAABTP NSMAF CYP2W1 LINC00426
EIF2AK3-DT GRM7-AS3 PYROXD1 ZDHHC5 ENSG00000228108 SSU72 RGS9BP ASB9 AC093627.3 PLPP5 FIGNL2-DT SPTY2D1 AL390254.1 GUSB IFITM3 NHLRC2 POFUT3 AC145207.2 SLC34A2 NFKBIL1 ENSG00000264070 EIF2A AC134682.1 SAP30 MAGEF1
EIF2B5 RCC1L ENSG00000245958 ANKRD46 ENSG00000223799 AC079385.2 PEBP1 CPEB1 RXFP1 DDX60L PTPRA NT5C3A ELOVL2 TCN2 ENSG00000259943 SNHG33 CRY1 KLC4 ENSG00000279161 KRIT1 WDFY2 TOX-DT TSSC4 TMEM258 TMEM263
CCNB2 ENSG00000237298 LINC02920 LIMK2 UFD1 LOC124903667 ENSG00000262304 FAM13A G3BP1 SNAP25-AS1 DHFR2 SMPD4 CENATAC ENSG00000230438 LPCAT2 AC087623.2 LRIG3 GUCY1A1 ACAA1 ENSG00000233720 TM9SF1 CCDC138 GPX8 ZNF114 BMPER
NCR3 ANAPC13 HAUS8 ERVFRD-1 ZNF644 SLC22A4 DENND4B COQ7 MAST4 ZBTB3 PHETA1 BAG1 GSC ACTR3B HNRNPLL HDAC11 ATP5MGP3 ZNF524 ARHGDIB RPS15A ZNF302 LOC124904039 CCDC47 ENSG00000236153 TMEM163
C15orf40 CYP27B1 RNF157 PMP22 EVA1C MASCRNA EHD2 AC026785.3 IQCB1 RBSN RPL41 C2CD4D SLC16A11 CELSR2 GOSR2 ENSG00000260101 RPL23AP89 PNPO ZSWIM8 PGAP3 MICB DDX41 PRKDC ENSG00000197536 TSFM
AL049597.2 LAIR2 LINC01686 ZNF165 H2AC13 OSER1 CARD19 ENSG00000239736 CSGALNACT1 RPL36AL AL591845.1 ENSG00000260093 ENSG00000229037 ZEB2 HMGB2 ZNF576 AFG3L2 IL40 MSL1 NDUFV2 HSPA9 ACTR6 SPPL2A LINC01779 RAPGEF5
TRIM37 LOC101929657 PMF1 ZNF628 AC073842.1 MYO1E TACO1 MFSD1 LINC02259 SSNA1 NAP1L1 PCBP2 SNAP25 INTS4 ATP6AP1 CUX1 CDC37L1 CITED4 AL133551.1 SRRM2 RSL24D1 PAK5 OXLD1 AC100778.3 BMS1
LINC01572 PLEKHG4 ADCY10P1 RNF170 ACADL ITPR3 NLRP3 NIPSNAP3A NAA30 ENSG00000275645 RFX2-AS1 EMC6 GSS AFF1 PIK3AP1 DRC11 DENND2B STK33 ENSG00000216331 ENSG00000245552 RPL39 BLK ATXN2L ACAN SPMAP2L
FDX1 SERHL2 VCP ZNF3 PSMD4 MIR22HG ARHGAP9 RECK STIM2 VPS26A GRHL1 ATP1A1 ZFAND3-DT PHF10 ZNF655 Telomerase-vert TTLL11 NARS2 HOOK2 SLC9A8 METTL17 HNRNPUL2-BSCL2 BANF1 LOXL1 MIDEAS
WIPI1 AC004803.1 PRKD3 AC002368.1 TNKS TMEM79 KPTN LOC124905134 APLN AL359710.1 AL365436.2 ATP6V0A2 SERTAD3 MTMR10 EIF2AK3 CAND1 AC022784.6 PRXL2C ENSG00000248668 PINK1 FIG4 MAGI2 SLC9B2 SLC37A1 SEC13
UBR4 ZNF559 SLC35A1 CDC73 TXLNA KCNQ1OT1 RIF1 MAFK ENSG00000250938 ZAR1L AL138966.2 CFAP74 TRIM65 MIR5188 LZTS3 LINC02135 ENSG00000277013 ATG13 ZNF346 ERFE EIF4B SSB ENSG00000241026 HCFC1R1 TMEM8B
NBDY ENSG00000248092 SCG5 LOC102724023 DDX5 GPR35 ABCF3 FN3KRP HAS3 FSD1L TAF13 METTL18 CPSF4 ZNF569 HIPK2 RIC8A LINC01826 SNX11 GCDH ENSG00000279473 ALG8 CHMP4B MZT2A POU4F2 GCN1
ENOX2 NMUR1 HMG20A SCFD1 LOC105372558 NEUROG3 EMC10 UBA2 LETMD1 VIPR1 ZNF583 CCDC40 PCDHGC3 PTER MIR1258 FAM219B TRAPPC12 RPL39L PFDN4 RAF1 YPEL1 AMFR ATP6V1C2 ZFP41 DHDDS
TECPR2 NKIRAS1 ARHGAP11B-DT DHRS3 CCDC171 MDM4 ENSG00000258487 FBN2 ADAMTS1 NINJ2 IGSF9 LOC340512 ENSG00000176998 VPS54 LINC02983 PDE6D SEC14L5 SYT8 MMS19 MTBP RAB3A ALDH1L2 XIAP EGR2 GTF2B
SFTPD ENSG00000272297 IPO4 ENSG00000279306 SHLD1 ENSG00000255145 PPA2 ITGA9-AS1 NFYC ENSG00000244619 LINC01962 AL022157.1 SPTLC1 ENSG00000267239 CPNE4 AC104564.2 PMPCB RMRP ADAP1 MORF4L1P5 DDX39B C16orf95 SNORD3G FAM168B EIF1AX-AS1
ARHGEF1 HMGN3-AS1 TM9SF4 ENSG00000273167 KCNIP2 RHOG CAT PHLDA1 YWHAB AGGF1 NUP98 MZF1 PDE1A MPC2 PBK PSENEN LOC102723701 LNX2 WDR38 NRN1L AL929472.3 CIAO2B LINC01990 LOC124905176 SLC27A3
RARG UBA3 RRAGC-DT ENSG00000267587 ENSG00000237863 SLC49A3 FLAD1 SRSF5 SRP14 PRPSAP1 ENSG00000269009 CHEK1 RNY1P10 H1-9P JUN BICD1 C5orf15 FGF9 MEX3A ABCC11 STON2 HP1BP3 TEFM RN7SL45P XYLB
RAB3GAP2 PKD1P6 HDAC3 LENEP C1orf159 LRRC34 GDPGP1 GRM8 BST1 ZNF749 PTMS MED23 NRP1 SEPTIN11 CPLX2 HMX3 NGRN LY75-CD302 PAXBP1-AS1 SMIM12 GTSE1 MTMR9LP STK16 SHH MYLIP
NFKBIE SNX25 LOC729141 RNVU1-22 PLOD3 LACTB2 NKX1-2 ENSG00000243024 TMEM245 C22orf39 GPR158-AS1 TIMELESS NLRC3 AP000894.3 CACNA2D2 CPEB4 CSTF1 POPDC1 AC121761.2 ZSCAN16 TMTC2 SATB1 MCM8-AS1 CD55 SFTA2
DEAF1 CDKAL1 ENSG00000251003 AK3 MIR4795 AC103702.1 DUSP6 TFDP1 RNU6-1016P SCAMP1 RPL3 NIFK ZNF10 CEP85 RSPO3 GSDMC BSN-DT KRTAP5-5 PPP1R35 ENSG00000272931 AKAP8L KCTD9 SORD CPNE2 CAMTA2
HHATL ZSCAN9 KCNG1 PSMD2 ENSG00000272801 CCDC51 SELENOP MIR3686 CYP4V2 ERO1B SSX7 SCARB1 AP2A1 HS3ST5 FOXP4 PTAR1 ENSG00000272525 NOS1AP DPF3 ENSG00000255144 TGFB2 SFXN2 AL139035.1 ETFRF1 AC090948.1
EPDR1 EIF2B4 KDSR FRMPD1 TMEM192 BOLA1 GNG10 HM13-AS1 MTCP1 MPPE1 AC079447.1 PXDC1 NUDT22 LCA5L CBX2 PDCD2L SNORD54 LOC400622 THUMPD3-AS1 ENSG00000224614 ATP6V0B GRK2 TMEM218 RREB1 SNTG1
